Compound: Calycosin
Species: Homo sapiens
Database: DSigDB
Evidence: PubChem bioassay activity

Targets (7):
- SMARCA2 (SWI/SNF related BAF chromatin remodeling complex subunit ATPase 2)
- GFER (growth factor, augmenter of liver regeneration)
- NR0B1 (nuclear receptor subfamily 0 group B member 1)
- BRCA1 (BRCA1 DNA repair associated): Potency 12.5893 uM
- ATAD5 (ATPase family AAA domain containing 5): Potency 12.99 uM
- POLB (DNA polymerase beta): Potency 25.1189 uM
- NR5A1 (nuclear receptor subfamily 5 group A member 1)
